Set: acute myeloid leukemia
Species: Homo sapiens
Database: Harmonizome dataset GWASdb SNP-Phenotype Associations
Description: Clonal expansion of myeloid blasts in bone marrow, blood, and other tissue. Myeloid leukemias develop from changes in cells that normally produce NEUTROPHILS; BASOPHILS; EOSINOPHILS; and MONOCYTES. (Experimental Factor Ontology, EFO_0000222)
Link: http://jjwanglab.org/gwasdb/gwasdb2/gwasdb2/go_trait/HP:0004808
Set type: phenotype
Association: gene-phenotype associations by manual GWAS curation
Measurement: genetic association by data aggregation from genome-wide association and other genetic association studies

Genes (178):
CACNA2D3, CALCR, MALRD1, SLC51A, CLPB, ZFAND4, CNTNAP2, SMAD6, CPS1, KLHL32, PTPRJ, TRAPPC9, APP, FRMD5, SUPT3H, EGFR, SPMIP2, AIG1, ARFGEF1, SHLD1, GALNT1, MAP2, RYR2, MAGI1, MDGA2,
PXDNL, CHD9, ADAMTSL3, ERBB4, PCDH9, NRXN3, CYP2C8, ELMO1, TPK1, ZNF385D, BMPR1B, ANKFN1, CHST11, USP45, PAX2, SLX9, DEUP1, FGF12, LPA, CADM1, NRG3, GRIN2B, RPS6KA2, ALPK3, KCNJ3,
LHPP, SDHAF3, PTPRD, AOX2P, FRMD4A, LINC00540, DCLK1, ARMC8, MEMO1, SOX5, COL13A1, TFEC, ESRRG, LDB2, C6orf89, NGEF, FBLN1, SEZ6L, ASS1, EIF3E, SRD5A3, TBC1D22A, PRR16, GBA3, DOP1A,
MACROD1, MLPH, LIMCH1, KIAA1217, KIF13B, UMODL1, GARIN1B, AKNAD1, HS3ST4, ABCC11, CADM2, LOC339862, PCDH15, SCHIP1, SORCS1, SERPINB11, WHRN, UBE2W, ELOVL6, SBF2, TMEM132D, ASPA, GLIS3, IQCJ, MAD1L1,
LUZP2, LOC728755, ASTN2, KCNB1, LAMA2, ATP6V1E1, NTM, SAMD3, CFAP61, FRMD6, SGK1, FAM111B, LINC00578, KIF16B, SNCA, RELN, ITGB2, SLC9A9, TMEM165, MACROD2, SRGAP1, TRMT9B, GALNTL6, NKAIN3, ANKS1B,
CLOCK, LINC01621, LYN, SCUBE1, CNTN5, ARHGAP15, TOX, SEMA3E, CCDC174, PARD3B, PELP1, ENTREP2, ERC2, SPTBN1, LRP5L, KMO, CSPP1, SGCD, FGF6, CTIF, CD38, SLIT1, MAN2B2, CFAP299, SLC8A1,
PADI3, NUP160, CLIC5, SNAP25, PDZRN3, MICOS10-NBL1, ABCC5, OSBPL1A, DAB1, SCN3A, NXPH1, DCAF4, ATXN1, IRAK3, THADA, FAM163A, PDCL2, CHD2, APAF1, IKBIP, ABCA8, ZFYVE1, SLC2A5, TCF3, CPM,
CACHD1, NBEA, RBFOX3
